# r3 part of vestibular sensory column

Organism: Mus musculus (genes given as human orthologs)
Source: Harmonizome dataset Allen Brain Atlas Adult Mouse Brain Tissue Gene Expression Profiles
Set type: tissue
Association: gene-tissue associations by differential expression of gene across tissues
Measurement: gene expression by in situ hybridization

High expression (546):
MRPL52, MS4A5, SSBP1, APOL2, FGF16, MOB2, C1R, ZDHHC3, MPC2, PTRHD1, RGP1, PLPP5, PPA1, RRAGB, GGA3, WNK1, GLS2, SHISAL2B, MPC1, LRRC3C, OSM, MRPL34, SIGLEC8, HIBCH, SENP5,
TMEM102, FMO3, MRS2, RABGEF1, LRPPRC, SPATA21, MRPL3, CABLES2, OSBPL7, CDX4, ATP23, EXOC3L1, INSR, USP8, SFTPC, SMIM19, MARK1, CCDC126, PTGER1, GPR107, NARS1, PRMT9, ZNF367, FGD1, DDX49,
CRYGN, ATP6V1G3, WTAP, IKBKG, MRPL20, MRPS10, TIMM21, RADX, SLC37A4, SMAD6, DDX52, SALL4, SYT3, SLC44A1, FITM2, ZNF398, FANCI, OGDHL, CDS1, ASAH2, ACO2, LRRC26, MYO6, RASSF4, SCO1,
HECTD1, ELMOD2, CHPF, TRNP1, C3orf62, POM121L2, TMEM126B, MVB12B, FUT9, KRT73, CCDC85B, ACP1, TTK, RUVBL2, ESRRG, AHCYL1, FBXO40, JAKMIP2, MRPL47, SEC14L4, PDE12, MAP1A, LRR1, OR10W1, TIMM8A,
HPD, GTPBP3, TSEN15, TIMM10, SMCO2, ABCA5, ACTA1, TRMU, MBNL1, PDRG1, TTC39B, BCAS1, CDR2L, EBAG9, HCCS, BLOC1S5, WARS1, MECR, SLC10A3, TNFAIP3, POLH, PITRM1, MRPL54, PCYOX1L, FBXL8,
NIF3L1, KIFC3, KNOP1, PRMT3, NDUFB2, RWDD1, USP20, ZDHHC1, MEP1B, ASB10, TDP2, KIF3B, ZIK1, KCTD8, PRIMPOL, ITGAX, NIPBL, CPEB3, KCNJ13, DRC2, KCNRG, RNF223, NIPA1, ARHGAP9, MRPS11,
RBAK, NAALADL1, SP7, HELQ, TREX2, ENPEP, PIGO, CCDC191, NDUFB6, DIAPH1, NDUFB3, N4BP3, TTC23, DYNLT3, OR13G1, KLK14, DMP1, GPR183, GHITM, GANC, PARP2, EIF2AK1, NDUFAB1, NR1D2, LPCAT2,
TXNRD1, TSEN54, MVB12A, KCNJ10, SS18L2, KIF2B, LYPLA1, PFKFB3, CKLF, NAP1L4, PIGG, PARG, TRADD, PTH, ZNF597, ALKBH6, CCDC42, ADAMTS3, NDUFA3, PJVK, SLC16A1, ZMAT1, NXPE2, KLHL6, CAT,
EPM2A, ITGA9, ELOVL5, SLC29A2, MRPS2, RECQL, CHCHD7, SLC60A2, EIF5A2, UBL3, HAT1, EPHB2, SHROOM4, IL13RA2, UQCR10, PAQR4, FERMT3, ATP5MG, MMP2, ST13, RNASEH1, IVD, MRPL46, ABCA2, SIX6,
PALS1, COQ10A, WDR59, DENR, GORAB, BICD2, TRIM72, EDEM3, PSTK, PSMC1, ZCCHC4, ARL14EP, PYROXD1, RLIM, NABP1, DMGDH, BRI3, ITSN1, CEP152, SIAH2, ANO10, PRKAG1, LYSMD1, NT5C1A, FCHSD2,
CFAP107, PSMD5, VGLL1, RDH14, GLIS2, TDRP, CAPRIN1, FRMD5, ABHD17A, PLP1, ZNF146, CD70, PIP4K2A, SLC25A33, STK31, FSIP1, DPYSL3, OSTF1, POLRMT, UBE2R2, CPLX1, FES, GPX4, INO80D, NGDN,
PNPT1, NSRP1, POLR1F, RPP14, TSC22D3, ATG2A, ENO3, DDX56, WDTC1, THNSL1, ORC1, CAD, FGF18, MUC5B, ZCCHC2, ACTL7A, CSTF1, KBTBD3, BCHE, TNK2, SACM1L, TSFM, ITGA2, ACSS2, NSD1,
MSANTD3, KLHL40, SERF2, CETN2, UFD1, ARHGAP15, KCNA1, TLK2, SEC11C, PPIG, TMEM185A, FAM228A, VPS41, ING3, DTNBP1, AZGP1, OGDH, COQ5, SYMPK, KATNIP, SVIP, ZNF354B, PRXL2A, ARL6IP6, DACH2,
SMAD7, GPR137, INHBB, SIAE, COQ6, KYAT3, ACYP2, UFSP2, DAB2, SLC36A1, HTRA2, CFAP70, IFNB1, UBR1, HADHB, GRSF1, HMGXB4, RMP64, AGTR2, RP1, GAS6, CCDC102A, FBXO5, ODF1, NIBAN2,
NR1H2, IL1A, RIOX1, ZNF212, HAS3, DEXI, S100A13, CC2D1B, WDFY2, CCDC110, CEP43, EEF1AKMT2, LDAH, POFUT2, ATF1, TBC1D2B, OCEL1, ATP5MJ, PROSER1, CHPF2, ALG1, COX5A, MAP7D2, NDUFA10, ZNF605,
MFRP, LIPF, CDK8, EIF2S3, KRT222, CCDC121, LRRC61, MRPL16, UFM1, CDV3, MIPOL1, CTBS, SLC25A39, TMEM87A, APOO, MGMT, MRPL13, HHATL, CENPL, RRN3, SLC25A25, QTRT2, NPB, ITPR2, MPHOSPH9,
ANKRD34B, FANCM, H1-6, B9D1, LRBA, TP53BP2, C9orf50, GMPR, ZNF444, CLMB, RNF34, TMEM86B, NRG3, LRRFIP1, TTR, SNRPD1, GATA1, PLCD4, IP6K3, BCAT1, WDR7, CXCR3, RPGRIP1L, LPIN3, COX11,
POLR2J, IL40, NDUFS1, SLC45A4, NECAP1, MUTYH, KIAA1614, SCRT1, TSPAN12, PHKG2, HCN2, TMEM135, TAL2, ANKRD9, SIK3, TGM1, BCL2, MTA3, ADPRM, SELENOI, COPRS, FKBP7, PDHB, XAF1, LIMK2,
CLGN, NAALAD2, STARD9, DGAT1, TCAF2, ZNF449, TIGAR, SLC28A1, SAXO6, SLC10A6, GPCPD1, CIAPIN1, C1QBP, KCNH2, TM2D1, DIP2A, LYSMD2, LGMN, HTRA4, GPR157, SAR1B, DDX59, RPP30, CFL2, SCRN2,
NUAK2, SELENOP, RAB32, NFKBID, GSKIP, DDX10, DCAF15, MRPL22, DCUN1D4, NAA50, SUCNR1, FHDC1, VWA8, IRAG2, WWOX, NOP14, LGALS2, IL7, NKIRAS1, NOL9, PGP, MFAP3L, TFF3, PLAA, STAM,
CEP290, SSUH2, B3GALT5, C5AR1, KCNJ1, ACAD9, NPC1, GLRB, PLEKHM2, CCDC68, QRSL1, SPR, CASP14, PPP3CC, SEC23IP, FBXO7, LRRC47, ACAD11, PAQR9, CYP2U1, PTPRCAP, COG7, KHK, STK24, STPG3,
CCDC174, EIF5B, HAPLN4, BABAM1, C1orf159, RPF1, NUFIP2, TMEM230, NOD1, PANX2, LAMTOR2, DUSP28, ARHGEF11, CACNG7, CDKN3, MUCL3, NEFH, RMC1, GNE, MED28, LRRC8C

Low expression (354):
RAMP1, MPO, SLC14A2, PCDH18, CALHM5, GNAT2, FCER2, RNF183, PDE4B, SLC33A2, AKNAD1, LHFPL2, MARVELD1, ZNF778, COL25A1, PCDHGA12, ACTN2, MCM3, CST11, REG3G, TAF12, CXCL13, PDLIM5, CRABP2, POU5F1,
SCN3B, MANSC1, IYD, FBXL6, PSME1, SERPINB13, TGFB1I1, C3AR1, RTN4RL1, GRIK5, ZNF667, CLDN8, DNASE1, OSBPL3, MPZL1, RBM4B, TRPV1, PNRC2, EXOC6, NOS3, VAMP2, CIMAP1A, TRPS1, TIPE3, CRIP1,
SLC25A38, SPINDOC, CCDC15, JPH4, GHRHR, CYP21A2, PDE3B, SLC6A6, PER1, CDH11, ADAM10, LYPLAL1, DCAF7, LTK, ARHGEF7, NOX4, AMN, ASTN1, C19orf44, PARD6B, POGLUT2, NUPR1, NXPH2, PEX12, TM7SF3,
GABRB1, CPNE5, VSIR, MMP17, SLCO2A1, PDGFRA, CHRM4, GBP5, SLC12A7, CASD1, IGFBP1, UGT2A2, CNGA4, PSAPL1, LRATD1, NCOR1, TRPM6, GSTO2, VWDE, FLRT3, DAGLA, RASL11A, SCN2A, COMMD3-BMI1, UNC93A,
BPIFB3, TPH2, MFSD2A, PCSK1, ITGA11, LIX1, UNK, BOLL, FOXJ2, RHCG, MYOCD, PTPRU, LCN6, CXADR, NPY, CALCRL, SETBP1, KLK12, CCL5, SLX9, PCDHA11, CSF3R, PPEF2, ALG9, ARID1B,
ASIC2, RASSF1, GPRIN1, KDM6A, HOOK1, LRRIQ4, PGAP1, AMELY, KCNQ5, EFHB, IRF7, PFN4, SUSD5, RFLNB, THAP1, DMBT1, CAPN10, CLYBL, AADAC, SLTM, DISP3, CACNA1E, FZD2, TMEM119, UQCRQ,
SBF2, PRR9, RAG1, LRRC10, KCNB1, ADCY6, GAP43, BDNF, TFAP2E, PELI1, SYT10, RFX3, MIMS2, MED7, POF1B, RFX1, SLC36A2, CPNE7, RHBDF1, SPATA2, ZNF608, ADRA2B, C1QTNF9B, C1QC, TENM4,
EIF4EBP1, TFAP2D, SNAI2, CRYL1, FBXL16, CNOT3, CELF5, ADAMTS9, SAR1A, OSGEP, PCDHA5, SCN3A, ACTL7B, NCK2, HSPA1L, MCFD2, SERPINA11, TNFSF13, FBXL19, ANKS4B, SP4, RTCB, DGKG, RHAG, CRY2,
AHCTF1, CLEC1B, HTR1A, PLIN2, PARD3, SH3RF3, LCN2, ARF3, BRINP1, UNC5D, ARPC1B, CRNKL1, FOXF2, SOX4, TREM1, RAD51AP1, UTP15, PAMR1, MSR1, LRTM1, GPR153, HOXA10, HSCB, NT5C2, TSSK2,
MAS1, PCDHA9, RELN, KCNG3, CUTC, PRKAR2B, FAH, MAB21L3, GARNL3, MYBPC2, CPSF7, NME3, B3GALT2, RELL1, IGFBP3, ARPP21, NCOA5, GNB1L, SLC66A1, NTF3, DAPK2, CPA1, IL34, CLNK, ELF4,
PRRC2B, RNF138, SRPX, CCN4, UBE2G2, C9orf43, C1D, CEP68, DNTT, KRT81, HPX, DLX6, SENP7, AIPL1, PCDHA3, STK32B, GPR146, CIAO3, HYAL1, RASAL1, DICER1, MED1, PRG2, AUTS2, TMEM91,
MAOB, P2RY12, SPINT1, CHAC1, EIF4ENIF1, LRRC3B, CNIH3, SLC35A1, ZNF354A, BNC1, PCDHA10, HSPA12B, SERPINI2, CCSAP, GPR17, ASIC3, CHRM1, CDK5R1, KCNT2, PRKG2, GASK1B, IL10RB, ARHGAP17, KLF4, RNASE13,
PDE1A, GLCE, CPA5, DAB1, GRM7, GNG12, FAM53A, IGSF8, CYP1A1, F2RL2, PCDHGA10, ENOX1, RFC4, ZEB2, RAB5C, LCTL, STX1A, CGA, ARG2, AGAP2, SECTM1, ETV5, EIF5A, LSM6, ARL4A,
LAX1, ULBP1, PRPH2, IL13RA1, NTSR2, HPCAL4, GRIA1, WDHD1, ANXA13, GALNT5, LHFPL1, CBX2, AP3M2, FJX1, SYNPO, COL22A1, CRACDL, CNTN3, PSD3, GABRA4, AMZ1, CAMK2B, EFNA5, TSLP, GABPB2,
MICOS10, GNAO1, VSIG10L, GRIN3B
